Gene list: balanitis
Species: Homo sapiens
Database: Harmonizome dataset DISEASES Text-mining Gene-Disease Association Evidence Scores
Set type: disease
Association: gene-disease associations from automated text-mining of biomedical literature
Measurement: association by text-mining

Genes (17):
- PHB2 (prohibitin 2)
- AKTIP (AKT interacting protein)
- MINK1 (misshapen like kinase 1)
- MCM3 (minichromosome maintenance complex component 3)
- MYRF (myelin regulatory factor)
- MRAP (melanocortin 2 receptor accessory protein)
- NDUFB9 (NADH:ubiquinone oxidoreductase subunit B9)
- POLI (DNA polymerase iota)
- C3 (complement C3)
- CRP (C-reactive protein)
- GNAS (GNAS complex locus)
- H2AX (H2A.X variant histone)
- CD79A (CD79a molecule)
- PTGS2 (prostaglandin-endoperoxide synthase 2)
- CDKN2A (cyclin dependent kinase inhibitor 2A)
- CCND1 (cyclin D1)
- IL6 (interleukin 6)
